# 15548371-Table3

Organism: Homo sapiens
Source: Harmonizome dataset GeneSigDB Published Gene Signatures
Set type: PubMedID
Association: gene-PubMedID associations by PubMedID of publication reporting gene signature
Measurement: association by data aggregation

Genes (112):
ACACB, ACOT7, ADH1C, AHNAK2, AKAP7, AMY1C, APCDD1, ATOX1, AURKA, B3GALT2, BBOX1, BEX5, BMAL2, BMX, BUB1, C6, CALU, CAPG, CCNB1, CCNB2, CDC20, CDC25C, CDK1, CEL, CELA2B,
CELA3A, CENPA, CENPF, CENPM, CEP55, CKS2, CLPS, CNR1, CPA2, CPB1, CRISP2, CTRB1, CTRC, CTSG, CUZD1, DLGAP5, DPT, DTL, EFNB2, ELOB, F11, FAM3A, FLRT2, FST, FXYD2,
GINS2, GP2, GPRC5A, GRB14, GSTA1, HABP2, HMGA1, HMMR, HOXC6, IFIT5, IGF2BP3, KCNJ16, KIF4A, KLK1, LGALS2, LOXL2, MADD, MCM2, MELK, MMP11, MST1L, NCAPG, NNT, NQO1, NT5E,
PAH, PAK1IP1, PARPBP, PBK, PDZK1, PLA2G1B, PNLIP, PNLIPRP1, PNLIPRP2, POLE2, POSTN, PPP3R1, PPP4C, PPP4R2, PRSS1, PTTG3P, RDX, RELN, RRM2, S100P, SAP18, SERPINI2, SLC3A1, SLC4A4, SLC7A5,
TMEM231, TMPRSS4, TOP2A, TPX2, TRIB2, TRPV6, TTK, TYMS, UGT2B15, UPP1, USP46, ZWINT

Study: PMID:15548371
Link: http://genesigdb.org/genesigdb/signaturedetail.jsp?signatureId=15548371-Table3
